Organism: Homo sapiens
Source: Probes & Drugs

Targets (11):
- ALOX15 (arachidonate 15-lipoxygenase): biochemical pActivity 4.4
- CYP3A4 (cytochrome P450 family 3 subfamily A member 4): biochemical pActivity 4.8
- FFP: biochemical pActivity 4.4
- HSD17B10 (hydroxysteroid 17-beta dehydrogenase 10): biochemical pActivity 4.4
- KDM4E (lysine demethylase 4E): biochemical pActivity 4.5
- KMT2A (lysine methyltransferase 2A): biochemical pActivity 5.05
- MAPT (microtubule associated protein tau): biochemical pActivity 4.78
- MEN1 (menin 1): biochemical pActivity 5.05
- RORC (RAR related orphan receptor C): biochemical pActivity 4.92
- SMN1 (survival of motor neuron 1, telomeric): biochemical pActivity 4.9
- TP53 (tumor protein p53): biochemical pActivity 4.5

Compound: SN-6
